protein-lysine 6-oxidase activity
Rattus norvegicus, Gene Ontology annotations

Catalysis of the reaction: L-lysyl-[protein] + O2 + H2O = (S)-2-amino-6-oxohexanoyl-[protein] + H2O2 + NH4+.

Identifier: GO:0004720
Parent terms: is a oxidoreductase activity, acting on the CH-NH2 group of donors, oxygen as acceptor; is a catalytic activity, acting on a protein
Aspect: molecular function
Evidence codes: IBA biological aspect of ancestor; IDA direct assay; IEA electronic annotation; IMP mutant phenotype; ISO sequence orthology; ISS sequence or structural similarity

Genes annotated directly (5):
- Loxl1 (lysyl oxidase-like 1): enables, IEA; ISO
- Loxl4 (lysyl oxidase-like 4): enables, IEA; IBA; ISO
- Lox (lysyl oxidase): enables, IMP PMID:16432278; IDA PMID:16804742; IEA; IBA; 1 more
- Loxl2 (lysyl oxidase-like 2): enables, IEA; ISS; IBA; ISO
- Loxl3 (lysyl oxidase-like 3): enables, IEA; ISO
